Organism: Caenorhabditis elegans
Source: WormBase phenotype annotations

Genes whose perturbation gives this phenotype (7):
- hmit-1.2 (Proton myo-inositol cotransporter hmit-1.2): (allele) WBPaper00038529
- Y51A2D.25 (ncRNA): (allele) WBPaper00038529
- gsy-1 (Glycogen): (RNAi) WBPaper00048631
- pygl-1 (Alpha-1,4 glucan phosphorylase): (RNAi) WBPaper00048631
- mlt-10 (Molting protein mlt-10): (allele) WBPaper00036066
- nsy-1 (Mitogen-activated protein kinase kinase kinase nsy-1;mitogen-activated protein kinase kinase kinase): (allele) WBPaper00037959
- hmit-1.1 (Proton myo-inositol cotransporter hmit-1.1): (allele) WBPaper00038529

Phenotype: organism high sodium chloride hypersensitive
Animals respond to sodium chloride at a lower concentration or a shorter exposure compared to control animals. In C. elegans, this is often assayed through generation time and progeny number.
Identifier: WBPhenotype:0001095
Parent terms: is a organism osmotic stress response variant; is a chemical hypersensitive
